microRNA set: ADCK2
Species: Homo sapiens
Database: miEAA, miRTarBase mature

microRNAs (3):
- hsa-let-7b-5p
- hsa-miR-615-3p
- hsa-miR-484
